# catalytic activity, acting on a protein

Organism: Canis lupus familiaris
Source: Gene Ontology annotations
Aspect: molecular function
Further genes annotated only to more specific terms: 2169
Evidence codes: IEA electronic annotation

Catalytic activity that acts to modify a protein.

Genes annotated directly (3):
- JMJD4 (jumonji domain containing 4): enables, IEA
- BCKDK (branched chain keto acid dehydrogenase kinase): enables, IEA
- PDIA4 (protein disulfide isomerase family A member 4): enables, IEA

Identifier: GO:0140096
Parent terms: is a catalytic activity
Child terms with annotated genes: peptidyl-prolyl cis-trans isomerase activity (54); protein disulfide isomerase activity (18); protein-glutamine gamma-glutamyltransferase activity (8); ADP-ribosylarginine-[protein] hydrolase activity (2); arginyl-tRNA--protein transferase activity (1); biotin--[biotin carboxyl-carrier protein] ligase activity (1); dihydrolipoyllysine-residue succinyltransferase activity (1); dolichyl-phosphate-mannose-protein mannosyltransferase activity (7); holocytochrome-c synthase activity (1); peptidylamidoglycolate lyase activity (1); polypeptide N-acetylgalactosaminyltransferase activity (18); protein kinase activity (538); protein-lysine 6-oxidase activity (7); phosphoprotein phosphatase activity (157); dihydrolipoyllysine-residue acetyltransferase activity (2); tubulin-tyrosine ligase activity (1); peptide-methionine (S)-S-oxide reductase activity (1); peptidase activity (573); protein methyltransferase activity (91); protein prenyltransferase activity (6); palmitoyl-(protein) hydrolase activity (13); procollagen-lysine 5-dioxygenase activity (3); protein-tyrosine sulfotransferase activity (2); microtubule severing ATPase activity (6); ubiquitin-like modifier activating enzyme activity (12); protein-disulfide reductase activity (32); protein N-acetylglucosaminyltransferase activity (1); glutaminyl-peptide cyclotransferase activity (2); peptidyl-lysine N6-myristoyltransferase activity (1); deoxyhypusine monooxygenase activity (1); protein-cysteine S-acyltransferase activity (29); protein-phosphatidylethanolamide deconjugating activity (4); ubiquitin-like protein transferase activity (422); protein xylosyltransferase activity (2); peptidyl-proline dioxygenase activity (12); protein lysine deacetylase activity (18); peptide-methionine (R)-S-oxide reductase activity (3); lipoyl(octanoyl) transferase activity (1); procollagen glucosyltransferase activity (1); peptidyl-cysteine S-nitrosylase activity (3); protein-malonyllysine demalonylase activity (1); peptidyl-histidine dioxygenase activity (3); [protein]-asparagine 3-dioxygenase activity (1); protein deglycase activity (1); protein adenylylhydrolase activity (1); peptide-O-fucosyltransferase activity (4); protein-glucosylgalactosylhydroxylysine glucosidase activity (1); procollagen galactosyltransferase activity (2); protein-glutamine glutaminase activity (1); protein methylesterase activity (1); microtubule plus end polymerase activity (1); peptidyl-aspartic acid 3-dioxygenase activity (2); protein-glycine ligase activity (3); protein-glutamic acid ligase activity (10); protein-N-terminal glutamine amidohydrolase activity (1); peptidyl-lysine 5-dioxygenase activity (1); protein O-acetylglucosaminyltransferase activity (3); protein-ribulosamine 3-kinase activity (2); protein-fructosamine 3-kinase activity (1); [protein]-3-O-(N-acetyl-D-glucosaminyl)-L-serine/L-threonine O-N-acetyl-alpha-D-glucosaminase activity (1)
